# cerebrooculofacioskeletal syndrome 1

Organism: Rattus norvegicus
Source: Rat Genome Database disease ontology annotations
Evidence codes: ISO sequence orthology

A cerebrooculofacioskeletal syndrome that has material basis in homozygous or compound heterozygous mutation in the ERCC6 gene on chromosome 10q11.

Genes annotated directly (2):
- Ercc2 (ERCC excision repair 2, TFIIH core complex helicase subunit): ISO from ClinVar PMID:25741868
- Ercc6 (ERCC excision repair 6, chromatin remodeling factor): ISO from OMIM; ISO from ClinVar PMID:10447254; ISO from CTD PMID:10739753; 2 more

Identifier: DOID:0080911
Synonyms: COFS1; Pena-Shokeir syndrome, type II
Parent terms: is a cerebrooculofacioskeletal syndrome
